# GTF3C2 (general transcription factor IIIC subunit 2) (part 7 of 7)

Organism: Homo sapiens
Source: GTRD 20.06
Method: at least one ChIP-seq meta-cluster of the factor in the promoter, -1000 to +100 bp from the transcription start site

Bound genes, continued:
CRYM, RPS27P30, CCDC51, PLK3, ENSG00000260156, LOC100128548, BICRA-AS2, SHCBP1L, MIR4515, ABCC5, PSG7, PRPF4, UBE2R2, CHRNA3, HIRA, XPO6, ENSG00000248305, SRR, COG1, ENSG00000283563, EBF1, RALGAPA1, ST7L, NECAB3, ATG4D,
SNRPG, ENSG00000228791, ENSG00000178660, CCDC88C-DT, MIR3128, ZNF697, PRRG1, TDG, ENSG00000259132, EYA3, ENSG00000243828, LOC105370802, ADAM18, LINC01233, RBM12B, ENSG00000223672, KLHL20, TRIM44, HNRNPA1L2, RPL27AP4, RN7SKP114, SUMO2, PARP4, MATR3, MMS19,
VSIG10, KIAA1549, ZNF682, FTCDNL1, GTF2B, PCDHGA10, ACAD11, MTF1, ENSG00000247311, PTENP1, ATP5PBP1, IGFL4, AC068205.2, NACAD, RAB15, CTDSP1, SGK3, ROMO1, GALNT5, ZNF397, PFDN2, BUB1, ENSG00000235681, ZNF211, JMJD6,
ENSG00000229511, SPDL1, CISTR, SAMD8, PAPPA, ENSG00000227799, SFTPC, CNTD1, ENSG00000257526, RAB33B, MIR4733, RIMS1, VPS39, CCND3, MEMO1, CLHC1, PANK1-AS1, ZNF74, MTND2P11, RPL32P14, IER3, LINC02777, ACOT8, LINC01305, RN7SKP130,
MIR3617, ATRN, MIR454, LOC124904544, TMEM167B-DT, LOC105372155, TBCC, ST6GALNAC4, SNTG2, PPP1R37, CDC42SE2, CBLL1, PNOC, ENSG00000267184, TERB2, ENSG00000254727, SLC9A4, INA, MTND6P19, SLC16A2, EPS15, ENSG00000230003, MYT1L, ENSG00000237054, CRBN,
SFT2D3, RNA5SP200, HPSE, TANGO2, RAD50, HSPA7, ZNF582-DT, HCG9, MOB1A, AL592164.1, MPP7, TBX15, MTUS1-DT, PLP2, MICALL2, SLC16A13, CLMP, PNPLA8, ATG4A, NPTX1, UBE4A, CARMIL1, JAK2, MT-ND3, MTFR1,
CXCL6, FBXO48, AC074032.1, ENSG00000270244, PAX8-AS1, TRAM2-AS1, SEL1L2, AC079313.2, LOC105373525, MANBA, EMBP1, PREX1, ENSG00000283352, UBN2, DCN, ENSG00000260729, BLVRBP1, ZFY, AC106791.2, PDK1, SLC35A3, IMP3, FGF14, ZC3H7B, POGLUT3,
ENSG00000239517, ENSG00000251215, AL512380.2, ENSG00000248161, ATP5MF-PTCD1, RN7SL498P, ENSG00000236519, ENSG00000235944, COPS6, FANCI, CATSPER2P1, ENSG00000251304, PSTK, TRBJ2-1, CHURC1-FNTB, SLC38A1, ENSG00000234279, ENSG00000238220, IL4, SORBS3, LIN52, ENSG00000253698, ENSG00000236343, MIR1258, SEMA4C,
RPS14, ISOC2, CCDC186, HSD17B6, FAM120B, MSC-AS1, RBL2, AC087565.1, LINC01852, ENSG00000229766, CYS1, CRACD, C2orf42, ZNF492, TUBA1C, NUP50-DT, VAMP7, HIPK2, ST3GAL1, TSKU, ME2, LINC02219, AL139350.1, GLOD4, TAOK1,
MRPL16, FAABTP, RNF11, GALM, PKDCC, RPS25, GDF15, MGAT4D, ZNF821, SRD5A1, GPR146, RNU6-257P, HERC3, NIFKP1, HFM1, MT1HL1, SP7, BIVM, PPP1R14C, SYCP3, LINC02303, GLRX, RNF14P2, EFL1, RSRC1,
ENSG00000254496, PPFIA1, CCN4, ENSG00000265451, ENSG00000237418, GLDC, MPPED2, NEK4, ENSG00000175170, LOC112267992, ENSG00000226507, RAB11A, ENSG00000280414, ENSG00000247324, TM4SF18-AS1, SNORA1B, AC005972.1, EDEM1, INTS5, GNAO1-DT, ENSG00000259192, TESMIN, AL731568.1, LINC01391, EXOG,
LRRC3C, KRT18P59, TG, ENSG00000280443, TAPT1-AS1, EPS8, ENSG00000231770, FPR2, TFAP2E-AS1, LOC124900469, ENDOD1, C1orf50, PRXL2C, AC120114.2, ENSG00000221891, ENSG00000214559, ARHGAP21, UPK1A, ENSG00000259467, AQR, MT-ND5, LINC01020, AL157392.4, BCAT1, AC053503.5,
ENSG00000280054, CLDN7, NCOA6, PNRC1, AC108865.2, ZEB2-AS1, AC008035.1, ENSG00000111850, DNAJC9, MRPL53, SEPHS1, AL121760.1, IRX4, BNC2, RPL14, PCED1CP, GMEB1, ITPKC, HOXD1, YIPF3, TRIM56, EFNA5, ENSG00000213549, SELENOO, DDC,
FAM168A, UBE2L5, H2AC2P, LRRC69, CDH15, ENSG00000267116, ENSG00000235214, NEURL2, AL138995.1, TYW3, ATOSB, Y_RNA, TRPV2, LRRC51, GOLGA8B, ZMYND12, CD24, RABEP2, MYLK, ENSG00000249540, DNAJC2, CRYZ, RPL34P5, QSOX1, ENSG00000259241,
SMKR1, UQCC4, BAZ2A, AC008992.1, PLXDC1, REXO5, PARP11, PRRX1, CHRD, UXS1, C19orf67, SLC26A11, TRIM26, SCARB2, CHMP2B, LOC105374971, FAM114A2, SNAI2, ENSG00000279613, FRG1HP, RASGEF1B, IFT81, ROCK1P1, SEPTIN8, VPS33A,
KRT73-AS1, CIBAR1-DT, AC116036.2, ENSG00000270593, ZNF514, ENSG00000270870, SNORA71A, AC008592.4, ORC1, SLC1A4, BBX, ART3, RNF152, UQCC3, KCND1, RNU7-137P, CALCR, ENSG00000231550, TMEM161B, HPD, LPIN2, ENSG00000260281, DRD1, RPS17P3, MT1IP,
RPS6KB1, LINC00662, SCP2, MIR8075, CFAP61, AC044849.1, RPL22L1, SERPINB5, SLC44A1, LOC124905065, MTNAP1P1, MYO16, ENSG00000241095, FOXC2, STRBP, CCDC170, H2AZ1, FABP5, ENSG00000225506, CDCA7P2, POC5, CETP, PRDM1, LTK, ENSG00000243995,
AC002456.1, AL034374.1, MICU3, ARPC2, MIR6736, AC097724.1, ENSG00000280734, ERICH6B, ENSG00000273485, OR7E38P, AC025465.1, RREB1, ARHGEF18, PAK6-AS1, SEMA4B, ZNF785, ERGIC2, AC084824.5, ENSG00000230564, PRXL2B, FBXO32, AHCYL1, CCDC169-SOHLH2, PAPSS1, REEP3,
CCDC141, AC091179.1, CXCR1, ENSG00000227436, ENSG00000224273, NGEF, ENSG00000275956, SLC2A1-DT, TAOK2, MIR3678, SCAP, CKAP2, MAP1LC3C, SLC7A5P1, ENSG00000238287, NSFL1C, KCNT2, ENSG00000225173, ENSG00000272741, LINC01336, ABCA15P, EP300-AS1, ARHGAP23, ANKRD12, MISFA,
CTDSP2, GSK3B-DT, RNA5SP71, ENSG00000258790, ENSG00000248092, FBXO7, AC007878.1, MYG1, LINC01762, EPPK1, GPR176-DT, VPS51P19, ECT2, BCL6, ATP8B1-AS1, CPNE3, NOL12, CLIP1, C5orf58, GPM6A, TSSK1B, POLB, H3-3B, MAGEA8, RNU6-984P,
KTN1, GPN3, SERHL, FLRT2-AS1, ANKRD28, C10orf88B, PUS1, CDK14, CCDC142, MYL12B, LRRC71, RBM24, RNA5SP61, RECQL5, NEDD8-MDP1, COL24A1, AP4E1, WDR62, MIR6776, RPL35P5, LAMC1, GPATCH2, HMSD, C7, ENSG00000271318,
LMO2, UBQLN2, GSE1, SSU72P1, RNU7-35P, ILDR2, ENSG00000270620, CACNA1A, ENSG00000258128, GGT7, CCDC50, MYH7B, ENSG00000258655, NKAPL, ENSG00000280987, ENSG00000225727, SIRT4, IRAK4, LIPC-AS1, C11orf21, FANK1-AS1, RPL10P6, AC020658.4, JUN, ENSG00000270849,
AGK, EYA1, ENSG00000224987, LINC02579, ECI2, GATA3-AS1, NIFKP8, ENSG00000267530, PRMT9, MIIP, ANAPC10, ENKUR, ENSG00000268870, ENSG00000239926, CAMK2D, WEE2-AS1, RNA5SP259, IL5, LINC03140, PRKD3-DT, CHCHD1, RN7SKP175, CCT8, C1orf146, RPL7L1,
NQO1, MIR6781, ENSG00000139323, RPS10P6, MIR3197, C5orf63, KRTAP5-11, RAB1A, TAF4B, ENSG00000279284, RPL39L, ANKRD42, ENSG00000197943, ENSG00000229652, SLFN13, CDKN2B, ENSG00000257060, DAP, UBE2E2-DT, CDK5R1, TSG101, LZTS2, TGIF1, CSNK1A1, CHSY1,
ROBO3, TEP1, VMA12, RAPGEFL1, DGLUCY, KCNS1, ENSG00000272476, ENSG00000261071, RANBP1, ENSG00000254536, MECR, MT-ND4, PIP4P2, ZNF555, ENSG00000236153, OR6N2, HMBS, ACOT13, KASH5, EIF4A1, FOXN3, TBC1D10B, GCOM1, GLG1, CTPS1,
ENSG00000254309, ENSG00000223488, TMEM184B, SNORA47, ENSG00000206144, BMP2K-DT, SAFB2, FBXO24, ENSG00000238022, ATG13, ENSG00000230769, EIF3B, ESYT1, SNHG31, RPL6, UBXN2A, LINC00680, LINC02275, MT-CO1, Z98884.1, HYLS1, DPY19L3-DT, CAPS, RNU6-509P, PRKCH,
IARS1, C1orf87, GOPC, ENSG00000273291, LIN28B, KCNQ2, ENSG00000224689, ENSG00000225549, CHD1L, LOC100288001, ENSG00000254732, ALOXE3, TXNL1, ZNF746, AF015720.1, SPATA4, RNF217, HSPB7, KCNJ15, CCS, ENSG00000258457, SLC2A13, MMAB, TAFA5, AL354919.1,
ENTPD7, LINC02614, NXPH1, RMND1, FGF12-AS3, SNORD10, ENSG00000240790, RPL13AP6, CASTOR3P, ENSG00000259425, SLC25A33, PTPMT1, RPS27AP4, QRICH2, ENSG00000236505, CIBAR1P2, HRAS, DPY19L2P3, SFXN3, JAKMIP1-DT, TTC14-DT, RPS17, ALOX15, RNU6-1266P, ENSG00000270177,
ENSG00000259712, ZNF681, ENSG00000236869, MIR4477B, LOC124904154, ENSG00000250182, SH2D4A, RN7SL623P, AL663074.1, UFSP1, CFAP45, GNB1, ENSG00000240050, ATP5F1B, AL137009.1, RNU5F-4P, PCTP, SIGLEC7, ZDHHC7, ENSG00000181222, MAGI1, MRPL55, SH2D5, BMPR1AP1, ENSG00000225770,
ENSG00000272269, ENSG00000264589, PSMD4, RPS27AP8, DEPDC1B, ETV5, ENSG00000272374, OAZ1, LOC100289230, LCN12, AFAP1L1, ENSG00000185168, AC021188.1, IFFO2, GPRC5C, RNU6-1108P, ASAH1, HERC6, COL4A1, MTA2, SAP30L, FGD3, NELFA, GFM1, SOWAHD,
GLIPR1L1, PTH2R, CARD10, CCDC127, ALDH1A2, ENSG00000282742, CYP7B1, PARN, TOMM40L, PDC-AS1, OR7E59P, PARD6G-AS1, MZB1, AC124312.3, ETFDH, AC114546.2, ENSG00000272660, AJUBA, FBXO41, ENSG00000275468, ENSG00000235720, MCOLN2, AAMDC, ATP13A1, DIO1,
ADAMTS3, NIPAL2, ENSG00000275945, ENSG00000250432, PPP1CC, GPATCH11, PDZPH1P, DSCR9, PYCARD, CHST10, ENSG00000270607, ENSG00000257191, ZNF343, CARNMT1, RAB1B, ENSG00000229754, ENSG00000259363, RNA5SP69, PLA2G1B, THSD7A, FKBP4, ANKRD46, WIPF3, ADAM22, GLIS1,
ZNF19, SLC22A5, PROCR, TMEM145, AP3S2, TRPC4AP, RABIF, FAM13A, PKMP3, ENSG00000249410, DDX46, AC040914.1, ENSG00000229068, ENSG00000232457, DLG1-AS1, ACTL6A, CRX, SMIM18, RDM1, NEU1, BCR, LOC101927993, RGS6, ENSG00000178734, STK16,
TREX1, AC016257.1, ELANE, FAM86FP, ARPIN, ENSG00000203363, PMAIP1, ENSG00000201458, LOC105371993, KRABD2, ENSG00000229409, ADGRV1, KLC1, CCDC107, ENSG00000229666, AL512598.1, ENSG00000239809, ENSG00000180867, LINC00467, HJV, MORF4L2, AP5M1, NRXN2, SENP3, AC110285.5,
SLC4A1, KLHL21, SLC49A4, ENSG00000257802, CSAD, KIF13A, LOC400026, CFAP276, FAT1P1, RPL9P12, PCDHA11, GEMIN8, SIL1, CAPS2, SCTR-AS1, BTNL8, B4GALT5, ENSG00000230244, NADK2, PHF21A, IP6K1, MAD2L1BP, EYA2, CPSF2, RPS15A,
AC009133.4, SNORD109B, GTF3C3, LINC00681, TIGD4, SKA2, RPS27AP12, TELO2, BBOF1, RNA5SP304, UGP2, RIMS2, PRKCB, LINC02345, TMEM168, H2BC2P, PTGFRN, MTATP6P8, CTNNBL1, INTS3, XPO5, DUSP13B, ACCS, ENSG00000254791, ENSG00000233170,
SYT3, MRPS28, C2CD4C, SLC38A4-AS1, CNTRL, NDUFAF3, ENSG00000259746, VIPR2, AC084819.1, PTCHD4, GAN, SH2D2A, BAIAP2-DT, ALDH3A2, AIF1L, SGIP1, AC023509.3, KRT26, MRPL12, AP1M1, ENSG00000250247, GEMIN2, PGAP4, INPP1, CPT2,
RPL37, CCDC30, AL121944.1, KLHL6, ERF, PLBD1, SLF1, ZNF71, VTN, GUF1, AC009407.1, MSX1, ENSG00000283619, LOC100422300, CENPF, AP5B1, SETBP1, FSCN3, FGD5-AS1, AC068205.1, MIR3196, LRRC3B, REXO2, ENSG00000261202, FAM161B,
PPP3R1, ENSG00000237525, ATP4B, SH2B3, ARRDC2, DIP2B, ENSG00000253125, ENSG00000283057, APAF1, DCAF8, AC005046.1, CTXN2, CFP, GXYLT1P7, EFTUD2, CHRNA10, ILK, NMRAL1, ENSG00000278205, APP, SH3KBP1, CDKL4, DENND2C, FOCAD, ATAD1,
ENSG00000223935, ZFP3-DT, NASP, EPM2A-DT, RNVU1-22, UPP2, CDK13, SLC25A26, RAD23BP1, PLEKHG4B, LUC7L3, FGGY, KRT83, KCTD9, AC006141.1, ARL6IP1, MTFR2, SLC25A53, VARS1, VAV3-AS1, ZNF207, ARL10, LZIC, PPP3CA-DT, ENSG00000283590,
AC008572.1, STK24, TBPL1, PLPP4, HECTD4, ELMO1, TRAPPC3, ACER3, ENSG00000249307, SNX9, KCNJ9, AC092143.2, C8orf76, WFDC8, LINC02652, S100PBP, CORO7-PAM16, ENSG00000243385, RNU1-5P, MIR1284, ZFP2, TMEM248P1, KANSL1-AS1, ENSG00000251583, GRSF1,
AKAP19, LINC00472, PELO-AS1, FAM184A, IL6RP1, MPI, VAV3, HSD17B1, SLC35B4, SAXO6, RNA5SP177, ICA1, ANGPTL5, ACAP1, TAGLN3, RNF14P3, IL5RA, KRABD4, CD9, VKORC1, ENSG00000235101, ENSG00000235159, ENSG00000234509, AC138761.1, CARD14,
AC124067.4, SLC30A6, TMEM123, LUZP2, CDK11B, NICN1, RN7SL3, LRP11, SLX9, IBTK, ENSG00000214077, ENSG00000228616, AL592494.2, SMAD1, ARL8A, RPS6KA1, KRTAP17-1, ATG5, FBXO10, RPS12, PLEKHA7, SNRPN, DTX3, AL020997.2, OTUB1,
MSL3, SHANK2, PINLYP, ENSG00000249406, LOC100506271, SATB1, ENSG00000258569, PHF20L1, ENSG00000248275, RAD21L1, EHF, PDPR, POLD4, ADGRA3, ECM1, CD82, KIRREL1, ENSG00000273015, DOCK10, COMMD9, RBM34, RNA5SP292, RAB33B-AS1, ORC3, ENSG00000216687,
ENSG00000218586, SHROOM3, DDIT4L-AS1, UBTD1, ENSG00000235151, FOSB, LINC00301, C6orf136, AC021549.1, FKBP10, ENSG00000224553, CCDC148, AGPAT3, LOC100133127, DNTT, AL662889.1, MBTD1, KCTD13, CERS2, PEX11A, SRD5A2, H3C6, ANKRD62, TACR1, WDFY3-AS2,
LOC100420254, ARF1, MIR598, POGLUT1, BCL6B, SETD1B, WNT1, PPP1R3G, DRD2, ACP2, KLHDC1, AC126773.6, CTHRC1, H3-3A, ENSG00000224324, COL26A1, CD164, ARPC1AP1, ENSG00000239783, DPY19L1, MIEN1, KIRREL3-AS3, GABPA, EIF4B, MFAP5,
QRSL1, AGBL4, TMEFF2, ATP6V1B1-AS1, HM13-AS1, ZBTB20-AS1, ENSG00000230955, AC024651.2, ENSG00000272888, RPL27, TMEM8B, CST12P, OGFOD2, C2orf69P4, RANBP9, RBPJ, CCL5, FOXK1, RNA5SP174, CCDC69, SNAPC3, HIF1AN, FSTL4, METTL6, WWC2,
OFD1P17, PRKAA1, GSTT4, PRR22, TCHP, TTLL12, SLC61A1, ZRSR2, ACSL1, TACC3, DDIT4, VMP1, SPIN2P1, ARMC7, ENSG00000259962, GOT1-DT, LOC105372480, ZNF596, ABHD18, ICAM2, ZNF462, LOC105377134, RNF139-DT, CKAP2LP1, HEBP2P1,
ENSG00000183514, ENSG00000260680, ADCK2, TCAM1P, NEMF, MON2, AC115989.1, ENSG00000236229, PRKAG2, SELENOM, MIR210HG, EIF2B3, CREB5, VPS33B-DT, YBX3, ENSG00000271173, ZFC3H1, KRT18P35, NKAPD1, AC010425.1, CMTM8, ZNF30, RNU6-391P, TRGV9, ACTR6,
SYPL1, NSMF, PARVG, GYG1, TCEAL3, AL022313.4, ENSG00000217862, NEDD1, MUS81, HES7, HOXD11, TMEM70, SUPT20H, ENSG00000229324, ENSG00000229742, NCAPD3, AC069023.1, PLBD1-AS1, ZNF862, MYO1F, LOC124903667, MTSS1, FAM151B-DT, SCAF4, BCL2,
TOX-DT, MBL1P, SLC8B1, TNC, LOC124900492, ARHGAP31, IFT46, ARID1B, SLC15A4, TAFAZZIN, EPHB6, CNOT12, CAMTA2, RPS3, MTND5P41, NUDT16-DT, AL359397.1, TRAPPC9, SIMC1, CALHM6, IFI30, BAHD1, ENSG00000255432, AC026785.3, UBAC2-AS1,
ZNF680, WDR59, NACA, FXYD6, CCDC43, TRIB3, PDGFA-DT, AC004233.2, ENSG00000254027, AC008115.4, DOCK9, GALNT4, CARD8, ENSG00000267299, ENSG00000266824, ENSG00000241723, NIBAN3, TULP4, RPL6P31, FAAP24, AC087190.2, ANKDD1B, RNY3, TM7SF2, LOC124904917,
RNA5S13, COA4, CMIP, DDX17, ENSG00000267737, AC073508.3, MPP1, LNCOC1, ENSG00000243287, LINC00951, ABCA2, AC012501.2, TTC39A, ELK3, LPCAT1, ZNF599, UBE2N, PCP4L1, ZNFX1, TRIM25, TUNAR, THOC1, ENSG00000213604, ENSG00000254638, PLCB4,
GALNTL5, ENSG00000159247, LPIN1, GALC, TM4SF1, HOXC4, LY96, NFE2, FSIP1, ENSG00000260342, PCDHGA11, ADIPOQ-AS1, RPGR, DEFB124, TGIF2, PYCR1, FAM76B, REDIC1, ENSG00000261054, LNCARSR, LRRC2-AS1, LOC100420845, GABRB3, RFFL, HSPA1A,
ZSCAN9, AC005288.1, ZNF575, ATP1B3, KISS1, AC104051.1, MIR378J, ENSG00000249490, ZWINT, PAFAH1B3, RNU4-38P, LOC105369147, KANSL1L, LILRB3, ENSG00000269304, ACKR3, CLEC3B, HOXA-AS3, ANKRD13C-DT, RADIL, HIGD2AP1, MIR3650, TIMM9, LINC01229, ENSG00000235808,
MEF2C-AS1, ZHX2, AACSP1, MT-CO3, FAT1, MIR4638, VTI1A, BANP, IWS1, ENSG00000227054, DAPK2, RNU6ATAC, ENSG00000281602, ENSG00000237806, HEXA, XAF1, FUCA2, CPS1, CRB2, CREBBP, TMEM87B, VAT1L, LRRC20, FANCD2OS, VPS9D1,
LINC01149, ENSG00000213673, MARCHF10, ADIPOQ, ENSG00000279758, AL121901.1, CUTC, SAMD7, GNA14, ARHGDIG, SPCS2, ENSG00000260249, ZBTB20, NORAD, SEC31B, FBXO4, LRRC37A11P, ENSG00000225813, STAG3L5P, ENSG00000280130, SLC13A3, LYPLAL1, LOC124904880, FBRS, AC005013.1,
C11orf71, RFX2, ADI1, HEATR5B, SMG1P3, RNF103, GET4, RASGRF1, RNA5SP528, ENSG00000224337, AC067817.1, ENSG00000272068, AL121890.2, LFNG, POGLUT2, PTCD2, LINC01359, LCORL, B4GALNT2P1, UVSSA, RNU6-937P, AC090970.2, PDE4D-AS1, SLC2A3, ENSG00000236015,
LIFR, ENSG00000271980, AVPI1, CTC1, ENSG00000240535, LOC124904137, GPR15LG, LINC01902, ENSG00000176243, FKBP6, TSPAN6, SFMBT1, TMEM132B, PSMA3, MAPRE1, ENSG00000271302, ENSG00000233396, TFIP11-DT, ENSG00000196741, ZBTB48, BDNF, RN7SL692P, MRPS7P1, SCAF1, PATJ,
B4GALT3, LINC02706, PGBD2, SNX27, HORMAD2-AS1, RN7SL764P, ENSG00000226875, LOC100506235, FHAD1, MIR1305, FARSB, SKIC8, FAM86C2P, ESF1, LOC729732, PPP4R3B-DT, ENSG00000235105, CFAP97, AL499627.2, ATP5MJ, CD55, ATP2C2, LINC01807, LAMB1, CD8A,
NR2F1, LOC101927687, ENSG00000224321, PTGR3, MIR155HG, DGCR8, NDST2, ENSG00000235501, ENSG00000232830, SNX2, GSTP1, ENSG00000225675, ZC3H3, ENSG00000227175, ZSCAN25, FGD4, HDAC10, BLTP3A, ANXA7, RALGDS, CHID1, NR4A3, DDIT3, LOH12CR2, KPNB1,
ENSG00000283663, FIGNL1, TNPO2, MSANTD3, ENSG00000177738, EEF1GP7, SPATS2, ENSG00000258734, CACFD1, PKN1, RN7SKP46, ZNF264, B4GALNT1, FAM133FP, CACTIN, FCGRT, ENSG00000280355, ENSG00000253841, COX7C, AC009039.1, DDX56, ZSCAN5A-AS1, PGM5P3-AS1, CDK11A, TRCR1,
MLXIP, LYPD6, AP001628.2, HEATR3, ENSG00000180385, GOLGA5, LINC00604, LDHB, DHX58, LAMTOR1, DPY19L2P4, UBR5, KRT2, TRMT1L, AC108472.1, EMILIN1, BAD, RND1, CPPED1, MBP, ENSG00000281974, PARP6, ENSG00000256803, AL133396.2, LOC100288510,
MROH7, TOB2, NENFP1, POLR2H, SNORD48, ENSG00000004866, MPZL3, ENSG00000248587, JARID2-AS1, CD300E, ZNF551, CALU, AC079210.1, CIART, XKR3, H1-6, FRMD4B, ADTRP, DRAM2, ARL4D, ENSG00000235298, PCBP2P3, CDRT15P3, S100A4, ATP13A3,
CHD7, DPM1, CEP104, MTG2, COL15A1, KDM2B, CTCFL, VPS13B, RNY4P19, ENSG00000255892, PAX3, IFT70B, SRCIN1, SLITRK3, CHAF1B, TPRX1, AL136982.3, AC022211.3, ENSG00000282988, RNPC3-DT, LINC02160, ENSG00000250347, MUC4, HNRNPH1, PCAT7,
ZBED5, ENSG00000242602, RNU105C, STK11, NELFB, COX19, SMYD5, LRRD1, NAP1L1P1, TMEM63C, MKI67, ACSF2, PPP5D1P, RN7SKP119, ACOD1, MAT2B, APRG1, CXCR2, ARHGEF37, PEG13, DUSP23, COXFA4L3, VPS18, AC016751.1, ENSG00000220343,
PRPF40B, VEGFA, CTBP1-DT, IFT38, AC008588.1, ENSG00000269800, B4GALT4, SERPINB8, AL138895.1, KHDC1, GLRA1, KCNC2, ENSG00000244513, UBE2G2, ENSG00000216676, RPL34P13, ENSG00000283635, SEZ6, IL1RAP, TLCD3B, TIMM10B, ENSG00000183586, NUP153, NMRK2, PPP1R15A,
SDHAF1, RPLP0P2, BASP1-AS1, MTNAP1, PPARGC1B, LRRC9, ACP1, SYNCRIP, AC007991.3, EIF5A, RNY4P9, BCL2L12, AC246785.3, ENSG00000232117, MICA, BRK1, MIR6068, COLEC11, ZNF354B, RGL4, FZD4, ENSG00000248121, STRAP, AC006450.2, CDK2AP1,
TTC4, ZCCHC7, AC051619.7, PROKR2, MTREX, ENSG00000272086, MAPKAPK5-AS1, USP47, TNFRSF10A, PGAP3, GUCY1B2, ATXN1L, TMT1A, MYOCOS, LRRC36, DACT3-AS1, LINC02828, MIR548C, ENSG00000273025, RAB26, PFKFB4, ELAPOR2, ENSG00000230104, CCSER2, SPECC1-DT,
LINC01999, MFAP3, ABCF3, ZNF564, SLC4A9, ETV3, BMP2K, THAP5, SEC24B-AS1, RPUSD4, TMEM200C, ENSG00000267779, H2AC14, CYP39A1, ENSG00000268750, WASF1, CAGE1, GULP1, ENSG00000181511, LOC124902629, LINC01089, MFGE8, IRAG1, CD19, ENSG00000282996,
GIPC1, DEF8, ENSG00000234041, ENSG00000262420, YARS2, NBR1, C1orf21, MEGF9, EMC8, ENSG00000278332, ZNF639, SIRPA, DEPDC1, ENSG00000276828, DCLK1, OR4F13P, GNG7, AC080011.1, MARK4, DENND1A, ABHD6, ENSG00000267416, LINC01523, RN7SL166P, DDX20,
SVIL, AC108865.1, VANGL2, TMEM105, PSEN2, TNR, MIR153-1, HECTD3, NOP53, LRRC42, ATF7-NPFF, MPPE1, MIR548AK, ENSG00000233836, SLC25A1P5, ZNF781, STX1A, PIAS4, RNU4ATAC, SPTY2D1, RNA5SP301, ENSG00000268186, PDS5A, ENSG00000258380, AZGP1,
ZMPSTE24, MED23, TMEM250, ENSG00000231668, POU2AF1, TST, ENSG00000244361, MIS18BP1, ENSG00000241946, PPARA, ZNF292, LDB1, BHLHE22-AS1, ALG10B, KRT23, ENSG00000213036, CFAP58, HYOU1, ARHGAP26, CSTB, ENSG00000275630, AMZ2P1, AC087897.2, CACNG1, RUVBL1,
ENSG00000283515, ENSG00000224727, NENF, SLC25A45, WAPL-DT, LINC01159, LINC01667, ADPRS, AC009229.1, ENSG00000184012, AKR1B1P1, PTX4, FOXJ3, ENSG00000237920, AC010196.1, DNAAF11, FBF1, OPRM1, MIER1, FKBP15, PDS5B, TUBG1, PHC1, ENSG00000215546, CSRP1-AS1,
ENSG00000281008, LTO1, SHTN1, AC023347.1, ENSG00000205622, NHLRC2, RCE1, LIG4, NRP2, TBCA, ENSG00000232203, LINC02018, KCTD14, KILH, HCG11, NMRK1, ENSG00000249141, MVK, GGTLC1, TCFL5, FLT4, PLEKHG4, KCND2, AC006974.2, AP003392.4,
MIR4664, TFPI2, ENSG00000261461, ENSG00000241462, COMMD10, RD3, IFITM2, TM7SF3, ENSG00000238164, ENSG00000267322, ENSG00000255139, PHF3, ARNT2-DT, KDM3A, NSUN3, ENSG00000251015, CTNND2, LYSMD4, SF3B5, RABL3, NRG2, AC006449.6, RNA5SP429, GLI1, CHD8,
ALKBH3, ASTN2, GSAP, CHCHD10, KRT8P9, F2RL1, PDPR2P, MEX3B, ZNF567, FLAD1, EXOC4, PSMD5, GPLD1, ENSG00000278876, ENSG00000254105, MOCS3, INKA1, TM2D3, ENSG00000269646, XPC, NEK7, EIF3H, ENSG00000223539, SLC15A3, ZNF629,
FBLN2, ENSG00000283535, RLN2, ENSG00000256591, ITPKA, HMGN1P16, GRINA, ZNF563, RAB19, FLII, SYPL2, LOC124904890, APOLTP, MTHFD1, RN7SKP10, INHBA, VPS45, ENSG00000255663, LINC00620, CALCA, ENSG00000276185, PXK, AL596087.3, QPCTL, ENSG00000239445,
AC108142.1, MYO1H, PTPN11, ENSG00000236440, GNAI2, ENSG00000251483, ENSG00000226285, RN7SL305P, UBA2, ENSG00000228340, ENSG00000259171, EFR3A, CFLAR-AS1, AL109614.1, AC012668.2, GATA3, NAA50P2, ENSG00000230889, RRP1, ABL2, DSTNP2, ENSG00000224669, CDH18, ZSWIM7, ENSG00000229161,
PKNOX2-AS1, DNM1, IL34, ENSG00000228196, ARMC12, AL645939.4, ZNF605, TAP1, RNU4-62P, PBX3, LOC100652758, TSPAN14, CYB5B, LOC124904769, CTTNBP2, RSAD2, RPP40, ENSG00000253385, OVGP1, AC008655.2, TAF7L, ENSG00000259641, KARS1, MBTPS1, ENSG00000217769,
NOC2L, CCDC3, SLAMF9, ENSG00000243027, MECOM, PADI1, AL365295.1, SLC29A1, ENSG00000227491, SMG9, ZNF736, ILKAP, LOC100422614, GATAD2B, NBR2, RPP38, PHETA1, SRPK2P1, BCO1, ZNF574, ENSG00000236643, EBF4, KBTBD8, CORO7, LOC105374235,
ENSG00000249412, ENSG00000259246, ENSG00000204709, ADCY3, BRD2, PPP1R2, AC005329.3, ENSG00000232970, LINC01648, NIF3L1, LOC124909496, ENSG00000262759, PBLD, SPO11, NSF, RN7SKP186, ENSG00000255872, ENSG00000270708, WIZ, SLC44A3-AS1, CTSO, OR4D5, SDF2, MYO5A, STPG3,
OSER1-DT, SS18, ANTXR2, ENSG00000276116, CTNNAL1, ENSG00000250692, ENSG00000250644, SEPTIN5, PRTN3, ENSG00000259235, GNPDA2, IKZF5, GSTCD, PIGT, TBKBP1, ROPN1L, MAGI3, WNK2, MPST, COL22A1, RASD2, MIR548AL, FNTA, C8orf34-AS1, PDSS2,
TRPC7, TMSB4XP4, HARS1, CCDC88C, ENSG00000203321, RPP30, ENSG00000241990, ENSG00000215237, SULF1, KIFC1, LINC00628, ENSG00000261353, NAT14, SLIT2, ADAMTS18, UBXN7, PUS7, TAC3, SUN2, NDUFA1, MATCAP1, ENSG00000225990, LINC01641, RASSF8-AS1, ENSG00000265798,
ENSG00000254223, COL18A1-AS2, AL360268.1, XTBD1, TAL1, SNORD116-20, CCN6, SAMD11, CCT8P1, HSPB6, WDR12, TRIM9, RNU5F-2P, LRP1, C1orf21-DT, WNK1, LACTB, ENSG00000215483, CADPS, PIGV, EMC1-AS1, WDR38, RAB29, SEC22A, CNTNAP4,
SUPT3H, MDC1, ENSG00000185031, EEPD1, TBX6, DDX19A, WDR36, ENSG00000279550, ABCA13, AC103855.3, ENSG00000151611, ENSG00000251356, REST, SNTG1, ENSG00000219368, AC122138.1, MIR3972, HLA-B, SLC12A5, TSEN34, MON1A, ENSG00000229831, VPS33B, CSTF3, RNFT1,
ENSG00000228004, ENSG00000283580, RBIS, LAMA1, OGA, TMPO-AS1, ANKRD13D, PDCD6IPP2, DUSP15, CDH22, SEC23A-AS1, CAMKK1, NR4A1, PSPH, ENSG00000255051, USP50, H4C7, WWTR1, LOC124904048, CPLANE1, AGAP2, AC002470.1, AARS2, ENSG00000260519, AL133243.2,
AC112219.2, ENSG00000280196, RAB30-DT, LINC00160, FAR2, RNU6-574P, KRTAP4-2, BRAF, CDS2, CMYA5, ENSG00000279900, KYAT3, PRLR, FAM157D, FBXL9P, GGCX, GNAI1, KRTAP10-12, ADPRH, FEZF1-AS1, PPP3CB, SRP72P2, ZNF641, FAM180A, RAD23B,
ENSG00000228499, AC103724.3, ZNF646, FANCA, ENSG00000254973, AHDC1, WDHD1, KLHDC3, ENSG00000261575, DUSP3, CFLAR, DLG1, CTNNA2, AURKA, CEP76, DAP3, GABPB2, ENSG00000253180, GTPBP2, MIR345, LOC105369885, DCTD, AC073343.2, FN3KRP, ENSG00000213120,
RNA5SP21, SMAD3, RNU6-1224P, KCNJ3, AL359764.1, AC006205.1, ENSG00000283064, LRATD2, DMC1, SNORD1B, CD40, SNAP25, ENSG00000277108, ZNF213, ENSG00000269107, NR3C1, TULP3, OR6C65, AC022893.1, ACTBP12, AL357140.2, RRN3, POGZ, ENSG00000271918, AC095057.2,
FGF12-AS2, ST3GAL3, RNU6-1018P, AC015674.1, OBSL1, DGAT2-DT, CDCA2, BCL11A, KLRD1, EEF2KMT, SPINT1, ST6GALNAC2P1, TYMSP2, BTBD3-AS1, ZNF511, NTRK2, QTMAN-AS1, WDR45, NAMPTP1, MVD, CSRNP1, MTND3P21, CD83, RNASEK-C17orf49, HACD2,
PDZD9, AL606519.1, NBPF3, ERCC6, ENSG00000237775, ENSG00000228839, RRAD, ADD1, SLC9A7, ENSG00000234816, LOC100288233, EIF2AK3-DT, LRRC34, AMDHD1, NEB, MRPS6, MAP4K3, PDIA4, NUDT8, FGD6, CHML, SLC66A2, TUBA1B, IRF2BP2, TTC3,
FAM162A, HEATR5A-DT, TXNRD2, EFNA4, PCED1B-AS1, RPL21P29, EIF3J-DT, ENSG00000182814, ENSG00000188460, ENSG00000219507, SENP5, IQSEC3, ZRANB3, PEX13, ENSG00000226314, OSBPL10, AC026790.1, PYY2, MNX1, LINC01235, PLCZ1, MIR4671, CAPG, LMO3, SLC25A5-AS1,
NFRKB, HS3ST3A1, RN7SKP49, IFT22, MAFA-AS1, CASD1, DUX4L17, NUDT12, CPD, MATCAP2, DHFR2, CNTROB, ENSG00000232736, MRPL20-AS1, CCDC32, DENND11, HMGB1P36, NFS1, KCNN2, C5orf47, ENSG00000261448, ATP1A1-AS1, APBA1, ZNF48, SPZ1,
AC007342.5, AP4S1, ZNF331, SNORA15, PCDHGB4, ENSG00000264070, MCMDC2, SCARNA20, FZD6, IFT56, CHRM3, RPL5P23, DNAJA2, ENSG00000267332, ZFP69B, DCAF10, MYBBP1A, ENPP5, ZNF8-DT, TIAM1-AS1
